Organism: Homo sapiens
Source: Gene Ontology annotations
Aspect: biological process
Evidence codes: IBA biological aspect of ancestor; IDA direct assay; IEA electronic annotation; ISS sequence or structural similarity

Genes annotated directly (8):
- ALOX12 (arachidonate 12-lipoxygenase, 12S type): involved in, ISS
- ALOX12B (arachidonate 12-lipoxygenase, 12R type): involved in, ISS; IBA
- ALOX15 (arachidonate 15-lipoxygenase): involved in, ISS
- ALOX15B (arachidonate 15-lipoxygenase type B): involved in, ISS; IBA
- ALOXE3 (arachidonate epidermal lipoxygenase 3): involved in, IDA PMID:12881489; IDA PMID:17045234; IBA; IEA
- GSTM1 (glutathione S-transferase mu 1): involved in, IDA PMID:21046276; IEA
- GSTM2 (glutathione S-transferase mu 2): involved in, IDA PMID:21046276; IEA
- GSTP1 (glutathione S-transferase pi 1): involved in, IDA PMID:21046276

GO term: hepoxilin biosynthetic process
The chemical reactions and pathways resulting in the formation of hepoxilins, a class of bioactive icosanoids with roles in the regulation of cell physiology.
Identifier: GO:0051122
Synonyms: hepoxilin anabolism; hepoxilin biosynthesis; hepoxilin formation; hepoxilin synthesis
Parent terms: is a long-chain fatty acid biosynthetic process
